Organism: Homo sapiens
Source: DisGeNET, all sources
Class: Neoplastic Process

Score 0.1 to 0.3 (7):
- SMARCB1 (SWI/SNF related BAF chromatin remodeling complex subunit B1)
- FLI1 (Fli-1 proto-oncogene, ETS transcription factor)
- NF1 (neurofibromin 1)
- NF2 (NF2, moesin-ezrin-radixin like (MERLIN) tumor suppressor)
- RELA (RELA proto-oncogene, NF-kB subunit)
- LZTR1 (leucine zipper like post translational regulator 1)
- ZFTA (zinc finger translocation associated)

Score below 0.1, mostly text-mined (20):
- GFAP (glial fibrillary acidic protein)
- MMP9 (matrix metallopeptidase 9)
- SMUG1 (single-strand-selective monofunctional uracil-DNA glycosylase 1)
- ARSA (arylsulfatase A)
- BMP2 (bone morphogenetic protein 2)
- COX8A (cytochrome c oxidase subunit 8A)
- CSF2 (colony stimulating factor 2)
- FOXG1 (forkhead box G1)
- LAMC2 (laminin subunit gamma 2)
- MDM4 (MDM4 regulator of p53)
- ABCC1 (ATP binding cassette subfamily C member 1 (ABCC1 blood group))
- MSH3 (mutS homolog 3)
- PDGFB (platelet derived growth factor subunit B)
- TP53 (tumor protein p53)
- TRE-TTC3-1 (tRNA-Glu (anticodon TTC) 3-1)
- OLIG2 (oligodendrocyte transcription factor 2)
- TREH (trehalase)
- PLA2G15 (phospholipase A2 group XV)
- ACSS2 (acyl-CoA synthetase short chain family member 2)
- ACCS (1-aminocyclopropane-1-carboxylate synthase homolog (inactive))

Disease: Spinal Cord Neoplasms
UMLS: C0037930
